Compound: CALMODULIN
Species: Homo sapiens
Database: DGIdb

Targets (5):
- PDE1C (phosphodiesterase 1C): activator; GuideToPharmacology
- MYLK (myosin light chain kinase): activator; GuideToPharmacology
- PDE1A (phosphodiesterase 1A): activator; GuideToPharmacology
- MYLK2 (myosin light chain kinase 2): activator; GuideToPharmacology
- PDE1B (phosphodiesterase 1B): activator; GuideToPharmacology
